Organism: Homo sapiens
Source: miEAA, miRPathDB GO Biological process mature

microRNAs (1):
hsa-miR-153-3p

microRNA set: neurotransmitter reuptake
